# CTK1 (cyclin-dependent serine/threonine protein kinase CTK1)

Organism: Saccharomyces cerevisiae
Source: ChIP-Atlas target genes
Method: ChIP-seq peaks within 1 kb of the transcription start site, averaged over public experiments; at most 1,000 genes are listed

Genes ranked by mean peak score (1000):
NAB2, GPG1, RIT1, RAS2, PHO23, CCW12, AHP1, TDH3, SED1, FBA1, BLI1, CPP1, MNN2, YBR072C-A, RDH54, HSP26, NCE102, HSP42, YMR001C-A, MIX17, AIM34, TEF2, TEF1, MUD1, YLR162W,
YLR161W, YLR159W, YLR156W, RRT15, YOL166W-A, YHR175W-A, YHR173C, ENO2, ENO1, CTR2, YLR108C, YNR077C, RPA14, ENT5, CPR1, YMR262W, TPS3, HSP150, SUP35, MHF1, DUF1, ADH1, YAL037W, YAL037C-A, CDC19,
PGK1, ADP1, SSA1, ERD2, GPM1, YHR219W, YFL068W, YER190C-B, MDJ1, GNA1, YCR108C, YPR158W-B, YPR158W-A, YOR142W-B, YOR142W-A, YOL103W-A, YMR051C, YML045W-A, YML040W, YLR256W-A, YLR227W-A, YJR026W, YGR161C-D, YGR161C-C, YGR038C-A,
YER159C-A, YDR316W-A, YDR261C-C, YDR098C-A, YBR012W-B, YBR012W-A, YPR202W, YHL049C, YFL064C, YBL111C, ALD6, YMR050C, YDR261C-D, YML133C, YER189W, SSA4, TDH2, YRF1-8, YRF1-5, YRF1-1, YLR462W, YEL075C, UBP15, ADH2, YAH1,
YER160C, UTH1, TRX1, PDC1, ACO2, ACO1, YPR158C-C, YGR038C-B, YDR098C-B, CIT2, YPR137C-A, YPL257W-A, YLR157C-A, YGR027W-A, YER137C-A, YDR365W-B, YDR365W-A, YAR010C, ESF1, YOR192C-B, YLR410W-B, YLR410W-A, YGR161W-B, YGR161W-A, YFL002W-B,
YFL002W-A, YER138W-A, YDR210W-B, YDR034C-D, YDR034C-C, YCL020W, YCL019W, SPI1, PEA2, YML045W, YDR316W-B, YOX1, TSA1, GCD6, YPR137C-B, YNL054W-A, YLR227W-B, YJR028W, YJR027W, SSA2, HSP12, MSS11, YJR029W, YGR027W-B, GID8,
GAT2, SRL1, CIN2, YPR158C-D, YJL052C-A, TDH1, IRC8, PAU17, YPL257W-B, YLR157C-B, YER138C, YDR262W, YOR192C-A, PEX27, YOL103W-B, YML039W, YDR261W-A, YDR210W-A, YHR214C-C, YHR214C-B, YDR524C-B, SNA2, CTR1, AGE1, NDJ1,
HSP104, PRY2, NPL3, CYM1, YDJ1, SSE1, YBL112C, FKS1, VMA13, GLN1, EFB1, GPD1, STE18, ASN2, ASN1, VNX1, MCM1, KRE1, IOC4, VIR1, PNC1, OCH1, YBR196C-B, YBR196C-A, PGI1,
YBL113C, YFL067W, SOD1, ADO1, TMA10, ECM30, DIF1, CAR2, UBI4, RUB1, RPS27A, MBF1, BUD7, YCL042W, PDI1, GLK1, GID7, UPS1, PSA1, CYT1, YNL054W-B, POR1, YMR046C, YMR045C, YBL005W-B,
YBL005W-A, HCA4, MHF2, YLR159C-A, YLR157C-C, YLR156C-A, YLR154C-H, PDR5, RPL15B, HSP82, UTR5, MTC7, MCM3, HYP2, TPS2, TPS1, TAD2, KAR2, TCP1, CCT6, OM14, YML100W-A, TSL1, CUE4, TRF5,
TOS6, HXK1, RPL3, MCA1, LIP5, YRF1-7, YRF1-6, YRF1-3, LST8, IDH1, GPI15, YOL038C-A, YOL036W, RPP2A, PRE6, PAD1, ORM2, DIC1, YNL284C-B, YNL284C-A, IES6, GLY1, YMR181C, SMX3, SEC23,
RGM1, DPM1, SIS1, ASI3, HOR7, GTO3, MIM2, ICT1, ERG27, TUB3, ICL1, MOT3, MFM1, HSP10, TPI1, GLO4, CUE5, TIP1, HSP60, WWM1, SOP4, RPS22A, RPS14B, CDC4, AUA1,
NCE103, PIR1, SNF5, APM3, IGD1, YIR016W, RPR2, RPL10, FMP25, BUD20, YMR317W, MTL1, CRH1, PDA1, BMH1, YDR261W-B, RPL9B, RTS3, RSC30, CPR2, TIP41, SPO24, ERV2, LGE1, LCL1,
ILV5, HSC82, TAH11, SSC1, IXR1, RTT105, ERG10, ERV29, FCP1, DSK2, BUL1, YLR285C-A, PRP46, PTC4, PUP2, FRE5, FIT3, FIT2, YPT1, TUB4, TUB2, TUB1, TKL1, ACT1, YIA6,
YDL218W, SPO19, RPL5, PSP1, NAS2, LSP1, TAE1, SHM1, RGD1, MIC12, PHO84, BDH2, MED6, FYV4, CCR4, MSC3, EMI2, CPR6, COA4, AIM17, YIL108W, WSC3, SEC24, RVS167, PLB1,
PAM17, CCP1, BAP2, SWC3, CYS3, UGP1, AIM26, RSM19, MRPS12, DBP6, ARC35, YNL190W, RDS3, GFA1, ASR1, PHO8, CWC21, YER188C-A, SAH1, RPL9A, MRPL17, HOG1, AGP1, EFM3, DLD3,
GOT1, AAT2, AFT1, RPN10, NBL1, AIM46, GAP1, YGL007C-A, PMA1, SWM1, YEA6, PTK1, PAN1, YPS1, PIC2, FES1, ISA1, FAA4, PDR1, FLO10, ERG4, PTR3, CDC14, BDH1, YGR130C,
SPT20, PSF3, PEX11, YGP1, YDR476C, JIP4, POP3, HCH1, TOM71, DMA1, COX23, TRM112, FPK1, TIS11, RKM5, NHA1, HPC2, YOR394C-A, TMA19, NUP120, OYE2, YLR179C, TFS1, YTA7, YAL065C,
YAL064W-B, TYS1, TFG1, OLA1, OCA2, MYO5, HUA1, HTB2, HTB1, HTA2, HTA1, FOL2, ADK1, YNL208W, RIO2, QRI5, MSS51, PHD1, YPR063C, JID1, FCY1, SUI1, SLA2, PFK2, TMA17,
SCS2, ECM19, CCW14, AVT6, ASC1, YLR154C-G, TAR1, ENV9, CYC8, ALD4, SPC42, SLP1, MIG1, YDL086W, YDL085C-A, LUC7, ANP1, YDL012C, PGC1, IES4, HRR25, GRX6, FPR1, CST6, CKI1,
ATO2, FLC1, YAT2, PRO3, CDC48, MIG2, WSC4, YKE4, ATG45, UBC8, UBC4, UBC12, UBC11, STF2, PUP1, PET123, NFI1, ARO9, MSI1, OCA1, GCV3, EPO1, TIF34, RPL4A, DRE2,
MRPL4, LSM3, SDH2, RDI1, PPH21, SOH1, SCS3, ENT1, CWC23, BGL2, YSR3, UBX7, SCW4, SCT1, RPS14A, PRD1, PCA1, NAB6, MRS4, MIC10, MEP2, LSB1, LEU4, KRR1, HSM3,
FYV5, ADF1, DOT6, YIL134C-A, VHS2, FLX1, TOM40, STU1, SPE1, RIB1, RAD14, HEK2, ERG2, APJ1, TIM23, YMR105W-A, VMA9, TAF9, SUN4, STP22, STE20, SHU1, SEC66, RNA1, PTI1,
PGM2, PGM1, NPL4, MRP4, ILV6, CHO2, BCH1, SPT4, COX18, JAC1, GET1, CKB1, RKM4, RFA3, KRE9, IML3, CCT2, AXL2, AIM3, YKL096C-B, CWP2, RTG1, HST1, YRA1, VPS60,
RPS30B, RIB3, LAS17, HSP30, GND1, ADR1, ADH3, YLR257W, ATF2, PYC1, PLB2, YDL144C, CCT4, YIL054W, NIS1, GPP1, YPT35, TSR3, SGT2, RSP5, RPT4, RPL21B, NHX1, HUB1, GUK1,
GRE3, GCD1, CMP2, ABZ1, PGA1, IGO1, HPF1, ASI2, YML083C, YML082W, YHR218W, YHL048C-A, PTH1, GPI16, ERG9, HBT1, SDS24, YKL183C-A, LOT5, RPL4B, PSF1, TIM44, SSD1, SNF1, SBA1,
RPL7B, RPL7A, OXR1, LEE1, HNM1, ECM3, PBN1, LRE1, STE50, MXR2, SIM1, PEX2, OPT1, EGT2, CBP1, MHP1, PRY1, LEM3, FIG4, TIR4, HMO1, FUN30, ATS1, ARG82, YHR007C-A,
SOD2, TAT2, GUT2, DIS3, DET1, CLG1, VPS13, TIM17, SLA1, SEC20, SDS22, SDP1, RPC10, RFC3, POR2, PDR3, PCL1, LDB7, ITR1, ILV2, HOS4, GCY1, FIT1, DSE2, DPH2,
ACP1, LYS20, INH1, SCW11, MAE1, VAM7, SPT23, SKI8, RAM2, NCS6, TOM7, YRB2, YOR302W, YOR292C, SXM1, SNO3, SNO2, SGM1, RPT3, RPS4B, RPS10A, PFY1, FRA1, ERG1, EGD1,
DIG1, DDI3, DDI2, CPA1, ARC15, SPO11, MRPL39, FLC2, XBP1, SPC25, SGA1, ISC1, SML1, HUG1, DED1, RAD51, PUP3, ATG10, AIM11, RNH201, LAT1, ZPR1, ALE2, VMA3, TDA1,
SNU13, SLI1, SFA1, PIS1, MRD1, HXT3, HMX1, ENT2, DMA2, CDC15, ADH6, ADH5, ADH4, YPT11, YNL277W-A, KGD4, YGR210C, YGR204C-A, TDA10, PRE4, NAP1, MET2, FMP46, BXI1, YIL046W-A,
MET30, YGR240C-A, TOP1, SPE2, SMC2, SIN3, RPL2A, RPB11, GAL11, YJL077W-B, SHM2, REX2, PRY3, FRS1, YER152C, UBP3, TAL1, RPB8, MSB2, ISU2, ISU1, HER1, ZAP1, YHR086W-A, YDL124W,
TSC13, TOS1, SVS1, STE6, RTC3, RPL2B, RPF1, PTH2, PTC3, NOP1, NCA3, MLH3, MDH2, IDH2, HNT1, DIP5, CBT1, CAR1, TLD1, GCD2, ATG15, YJU2, TUL1, SRB2, NCP1,
CWP1, SWD2, ECM21, BSD2, ADE57, HAC1, AGX1, NIT3, NIT2, YNL134C, YET3, YER039C-A, YBR287W, VIP1, UTP21, UGA2, TIF4632, TDA4, STE24, SPG5, SGS1, SDH1, RPT6, RPL36B, RCR1,
PSD1, POB3, PEX8, PAC10, NUP42, MDH1, HVG1, HOT13, GPI18, GPD2, GLN3, GIS2, FMP41, BDF2, AVT3, ARG1, ALG13, UMP1, SWD3, PAR32, DLD1, YPS3, SUE1, RNQ1, FUS1,
YHL026C, JSN1, CPP2, SSO1, PTA1, NSL1, ERV46, YJL213W, TUP1, TRM5, RRP4, LFT1, YMD8, YDR246W-A, VID27, UPS2, UBP10, TRS23, TDA8, SWT21, SSK2, SFP1, RRG9, RPS31, PPG1,
NPC2, NKP2, MRP10, COX5A, COG5, CDC3, YBL081W, YAR009C, SNF6, RIM4, STS1, SQT1, HSP78, NSP1, HXK2, FZF1, FET3, AAC1, UBX2, TRM9, SER3, PCS60, ADE4, SPG1, RRP40,
RIP1, RIM8, RIB4, RGI1, RAP1, PUB1, PRM7, PRE7, PPQ1, PPM2, MOT2, MIC26, MAP1, LYP1, HRI1, FAA1, EXG1, ERF2, DUR12, CMK2, CDD1, BIM1, YIP4, SEC13, MTO1,
MDS3, EMP24, DAN4, RPN6, PMT1, GIP3, SLY1, YEF3, YAR035C-A, SWH1, SSL2, ERG25, MPM1, DLS1, YJU3, YGR146C-A, YGR079W, YDR169C-A, TWF1, THI74, SUR7, STB3, SOK2, SMF2, RPL16B,
RPL11A, PRE2, PLB3, PHB1, PEX4, NMA111, NAT2, NAF1, MEC1, MAK10, IDP1, HTZ1, HSL7, HIS2, GRE2, GPI19, GAL80, FSH1, DID2, DCP1, COX9, CKS1, CAF130, AFG1, ADI1
